Organism: Homo sapiens
Source: Enrichr library DisGeNET
Set type: genes associated with a disease
Resource: https://www.disgenet.org

Genes (25):
- NDUFB11 (NADH:ubiquinone oxidoreductase subunit B11)
- COL3A1 (collagen type III alpha 1 chain)
- PLK4 (polo like kinase 4)
- SMCHD1 (structural maintenance of chromosomes flexible hinge domain containing 1)
- GJB6 (gap junction protein beta 6)
- TUBGCP6 (tubulin gamma complex component 6)
- KRT86 (keratin 86)
- CANT1 (calcium activated nucleotidase 1)
- FRG1 (FSHD region gene 1)
- XYLT1 (xylosyltransferase 1)
- TUBGCP4 (tubulin gamma complex component 4)
- FGFR1 (fibroblast growth factor receptor 1)
- KRT81 (keratin 81)
- KRAS (KRas proto-oncogene, GTPase)
- PTPN22 (protein tyrosine phosphatase non-receptor type 22)
- KRT83 (keratin 83)
- PLCD1 (phospholipase C delta 1)
- GJB2 (gap junction protein beta 2)
- HCCS (holocytochrome c synthase)
- DSG4 (desmoglein 4)
- MBTPS2 (membrane bound transcription factor peptidase, site 2)
- COX7B (cytochrome c oxidase subunit 7B)
- FAS (Fas cell surface death receptor)
- COL5A1 (collagen type V alpha 1 chain)
- DUX4 (double homeobox 4)

Gene list: Abnormality of the eyelashes
